miRNA processing
Homo sapiens, Harmonizome dataset GO Biological Process Annotations 2025

Link: http://amigo.geneontology.org/amigo/term/GO:0035196
Set type: biological process
Association: gene-biological process associations from curated gene annotations
Measurement: association by literature curation

Genes (33):
- AGO3 (argonaute RISC catalytic component 3)
- DDX5 (DEAD-box helicase 5)
- AGO2 (argonaute RISC catalytic component 2)
- LIN28A (lin-28 RNA binding posttranscriptional regulator A)
- SMAD1 (SMAD family member 1)
- SNIP1 (Smad nuclear interacting protein 1)
- TARBP2 (TARBP2 subunit of RISC loading complex)
- SMAD3 (SMAD family member 3)
- BCDIN3D (BCDIN3 domain containing RNA methyltransferase)
- TUT7 (terminal uridylyl transferase 7)
- ZC3H7B (zinc finger CCCH-type containing 7B)
- SRRT (serrate, RNA effector molecule)
- AGO4 (argonaute RISC component 4)
- PUM1 (pumilio RNA binding family member 1)
- SPOUT1 (SPOUT domain containing methyltransferase 1)
- METTL3 (methyltransferase 3, N6-adenosine-methyltransferase complex catalytic subunit)
- TUT4 (terminal uridylyl transferase 4)
- DGCR8 (DGCR8 microprocessor complex subunit)
- DICER1 (dicer 1, ribonuclease III)
- HNRNPA2B1 (heterogeneous nuclear ribonucleoprotein A2/B1)
- AGO1 (argonaute RISC component 1)
- SMAD2 (SMAD family member 2)
- PRKRA (protein activator of interferon induced protein kinase EIF2AK2)
- ADAR (adenosine deaminase RNA specific)
- NCBP2 (nuclear cap binding protein subunit 2)
- PUS10 (pseudouridine synthase 10)
- DROSHA (drosha ribonuclease III)
- ZC3H7A (zinc finger CCCH-type containing 7A)
- LIN28B (lin-28 RNA binding posttranscriptional regulator B)
- PUM2 (pumilio RNA binding family member 2)
- NCBP1 (nuclear cap binding protein subunit 1)
- SRSF3 (serine and arginine rich splicing factor 3)
- TRIM71 (tripartite motif containing 71)
